Gene set: negative regulation of proteolysis
Species: Homo sapiens
Database: Harmonizome dataset GO Biological Process Annotations 2025
Description: Any process that stops, prevents, or reduces the frequency, rate or extent of the hydrolysis of a peptide bond or bonds within a protein. (Gene Ontology, GO_0045861)
Link: http://amigo.geneontology.org/amigo/term/GO:0045861
Set type: biological process
Association: gene-biological process associations from curated gene annotations
Measurement: association by literature curation

Genes (41):
- ACP4 (acid phosphatase 4)
- AKT1 (AKT serine/threonine kinase 1)
- BAG6 (BAG cochaperone 6)
- CDK5 (cyclin dependent kinase 5)
- CDKN2A (cyclin dependent kinase inhibitor 2A)
- CHAC1 (ChaC glutathione specific gamma-glutamylcyclotransferase 1)
- CLN3 (CLN3 lysosomal/endosomal transmembrane protein, battenin)
- CLN8 (CLN8 transmembrane ER and ERGIC protein)
- CST3 (cystatin C)
- CST4 (cystatin S)
- CSTA (cystatin A)
- CSTB (cystatin B)
- DNAJC1 (DnaJ heat shock protein family (Hsp40) member C1)
- ECM1 (extracellular matrix protein 1)
- EFNA1 (ephrin A1)
- EPHA4 (EPH receptor A4)
- EPPIN (epididymal peptidase inhibitor)
- GAS1 (growth arrest specific 1)
- HDAC6 (histone deacetylase 6)
- IL10 (interleukin 10)
- KNG1 (kininogen 1)
- LRRK2 (leucine rich repeat kinase 2)
- MAGEA3 (MAGE family member A3)
- NLRP7 (NLR family pyrin domain containing 7)
- PLAT (plasminogen activator, tissue type)
- PRNP (prion protein (Kanno blood group))
- PTPN3 (protein tyrosine phosphatase non-receptor type 3)
- ROCK1 (Rho associated coiled-coil containing protein kinase 1)
- SERPINB3 (serpin family B member 3)
- SERPINB4 (serpin family B member 4)
- SERPINE2 (serpin family E member 2)
- SNX12 (sorting nexin 12)
- TIMP1 (TIMP metallopeptidase inhibitor 1)
- TIMP2 (TIMP metallopeptidase inhibitor 2)
- TIMP3 (TIMP metallopeptidase inhibitor 3)
- TIMP4 (TIMP metallopeptidase inhibitor 4)
- TM4SF20 (transmembrane 4 L six family member 20)
- TTF2 (transcription termination factor 2)
- UBXN2A (UBX domain protein 2A)
- UFSP2 (UFM1 specific peptidase 2)
- USP17L2 (ubiquitin specific peptidase 17 like family member 2)
